Gene list: lipopolysaccharides
Species: Homo sapiens
Database: Harmonizome dataset GeneRIF Biological Term Annotations
Set type: biological term
Association: gene-biological term associations from literature-supported statements describing functions of genes
Measurement: association by literature curation

Genes (49):
- ADAM17 (ADAM metallopeptidase domain 17)
- CASP3 (caspase 3)
- CCL2 (C-C motif chemokine ligand 2)
- CCL5 (C-C motif chemokine ligand 5)
- CD14 (CD14 molecule)
- CTSB (cathepsin B)
- CXCL12 (C-X-C motif chemokine ligand 12)
- CXCL8 (C-X-C motif chemokine ligand 8)
- CXCR4 (C-X-C motif chemokine receptor 4)
- DEFB4A (defensin beta 4A)
- F3 (coagulation factor III, tissue factor)
- FOXP3 (forkhead box P3)
- HIF1A (hypoxia inducible factor 1 subunit alpha)
- HMGB1 (high mobility group box 1)
- IFNG (interferon gamma)
- IL1B (interleukin 1 beta)
- IL6 (interleukin 6)
- KCNJ8 (potassium inwardly rectifying channel subfamily J member 8)
- KCNMA1 (potassium calcium-activated channel subfamily M alpha 1)
- KNG1 (kininogen 1)
- LTB4R (leukotriene B4 receptor)
- LTB4R2 (leukotriene B4 receptor 2)
- MAPK3 (mitogen-activated protein kinase 3)
- MAPK8 (mitogen-activated protein kinase 8)
- MIR106A (microRNA 106a)
- MIR155 (microRNA 155)
- MIR17 (microRNA 17)
- MMP2 (matrix metallopeptidase 2)
- MMP9 (matrix metallopeptidase 9)
- NFKB1 (nuclear factor kappa B subunit 1)
- PIK3CG (phosphatidylinositol-4,5-bisphosphate 3-kinase catalytic subunit gamma)
- PLA2G2D (phospholipase A2 group IID)
- PLAU (plasminogen activator, urokinase)
- PRKN (parkin RBR E3 ubiquitin protein ligase)
- PTGS1 (prostaglandin-endoperoxide synthase 1)
- PTGS2 (prostaglandin-endoperoxide synthase 2)
- SFTPD (surfactant protein D)
- SIRPA (signal regulatory protein alpha)
- SIRT1 (sirtuin 1)
- SLC39A14 (solute carrier family 39 member 14)
- STAT3 (signal transducer and activator of transcription 3)
- STUB1 (STIP1 homology and U-box containing protein 1)
- TIMP1 (TIMP metallopeptidase inhibitor 1)
- TLR1 (toll like receptor 1)
- TLR2 (toll like receptor 2)
- TLR4 (toll like receptor 4)
- TLR6 (toll like receptor 6)
- TNF (tumor necrosis factor)
- TRAF6 (TNF receptor associated factor 6)
